Organism: Rattus norvegicus
Source: TISSUES (Jensen lab), knowledge channel; confidence from 1 to 5
Aspect: BrendaTissueOBO

Genes annotated directly: confidence 4, UniProtKB-RC (8):
Acp5, Bmp2, Col2a1, Msx2, Nucb1, Pdlim7, Pth1r, Spp1

Further genes annotated to more specific terms (2):
Runx2 Plaur

Term: bone
The hard form of connective tissue that constitutes the majority of the skeleton of most vertebrates; it consists of an organic component (the cells and matrix) and an inorganic, or mineral, component; the matrix contains a framework of collagenous fibers and is impregnated with the mineral component, chiefly calcium phosphate (85 per cent) and calcium carbonate (10 per cent), which imparts the quality of rigidity to bone.
Identifier: BTO:0000140
Parent terms: is a connective tissue; part of skeletal system
Child terms with annotated genes: periosteum (2); osteoblast (2)
